multiple mitochondrial dysfunctions syndrome
Homo sapiens, DISEASES (Jensen lab), knowledge channel; confidence from 1 to 5

A mitochondrial metabolism disease that is characterized by reduced function of more than one stage of energy production resulting from mitochondria impairment.

Identifier: DOID:0070330
Synonyms: fatal multiple mitochondrial dysfunctions syndrome; fatal multiple mitochondrial dysfunction syndrome; MMDS; multiple mitochondrial dysfunctions syndromes
Parent terms: is a syndrome; is a mitochondrial metabolism disease

Genes annotated directly (2):
- BOLA3 (bolA family member 3): confidence 5, MedlinePlus
- NFU1 (NFU1 iron-sulfur cluster scaffold): confidence 5, MedlinePlus
